Gene list: Beilong virus attachment glycoprotein (gene: G)
Species: Homo sapiens
Database: Enrichr library Virus-Host PPI P-HIPSTer 2020
Set type: human proteins that interact, or are predicted to interact, with a virus or viral protein
Resource: http://phipster.org/

Genes (13):
BRCA1 YWHAE YWHAB YWHAQ STAT3 VHL YWHAH GRB2 SFN YWHAZ TERF2 STAT1 YWHAG
